Synaptic term: inositol 1,4,5-trisphosphate receptor activity involved in regulation of postsynaptic cytosolic calcium levels
Species: Homo sapiens
Database: SynGO expert annotations, shown on human orthologs
Identifier: GO:0098695
Parent terms: under regulation of postsynaptic cytosolic calcium levels

Genes annotated directly (1):
- ITPR1 (inositol 1,4,5-trisphosphate receptor type 1): (Intact tissue, Genetic transformation, Antagonist / agonist, Electrophysiology) PMID 11117745
